L-glutamine:phenylpyruvate transaminase activity
Mus musculus, Gene Ontology annotations

Catalysis of the reaction: 3-phenylpyruvate + L-glutamine = 2-oxoglutaramate + L-phenylalanine.

Identifier: GO:0047316
Synonyms: glutamine-phenylpyruvate aminotransferase activity; glutamine-phenylpyruvate transaminase activity
Parent terms: is a amino acid transaminase activity
Aspect: molecular function
Evidence codes: IEA electronic annotation; ISO sequence orthology; ISS sequence or structural similarity

Genes annotated directly (1):
- Kyat1 (kynurenine aminotransferase 1): enables, IEA; ISS; ISO
